# phosphoric ester hydrolase activity

Organism: Mus musculus
Source: miEAA, miRPathDB GO Molecular function mature

microRNAs (2):
mmu-miR-291a-5p, mmu-miR-291b-5p
